Gene list: PMC4264052-mmc3.xls-UP In organoids-Unnamed 22
Species: Homo sapiens
Database: Enrichr library Rummagene signatures
Study: PMC4264052
Set type: gene sets mined from supplementary tables of open-access papers
Resource: https://rummagene.com/

Labelled up (20):
AEBP1, CDKN2A, CLIC6, COL8A1, FBLN2, FSTL1, IGFBP4, LBP, LOX, LOXL1, LRRC8A, PCDH9, PGLYRP1, RBPMS, RFLNA, SCARA3, SLC15A2, STRA6, TGM2, TMEM176A
